Organism: Homo sapiens
Source: Enrichr library Rummagene kinases
Set type: gene sets mined from supplementary tables of open-access papers
Resource: https://rummagene.com/

Genes (78):
ACVR2A, ADAM33, AGFG2, ANGPT4, ANK3, ANO4, APOB, AR, AVPR1A, CD38, CRISPLD2, CYP7B1, DUSP1, DUSP2, DYNC1I1, ELMO1, ENC1, EPHB3, EPHX2, EZR, F3, FAM111A, FMO1, FRAS1, GABRA5,
GADD45A, GPM6B, GPRC5C, GRB14, GSN, HNRNPA3, HOPX, IGF1, IGF2BP1, IGF2BP3, IL6, ITGA3, KAZALD1, KCNAB1, KIT, LARP6, LGI4, LRRC4C, MAF, MBNL2, MMP17, MTUS1, MX1, MX2, NCKAP5,
OLFM2, OLFML1, OSTN, PCDH9, PDE3A, POSTN, PSPH, RAMP1, RBMS3, RC3H1, RGS20, RUNX1T1, SERPINB9, SLC16A12, SLC35A3, SNRPE, SPATA13, SRGN, TAFA2, TBC1D1, TERF1, TGFBR1, TLR3, TSPAN1, TSPO,
TTC14, UTP20, XRCC1

Gene list: PMC6308911-mmc1.xlsx-ChEA IR IGH NGH-Unnamed 21 INSR
Study: PMC6308911
